Organism: Canis lupus familiaris
Source: Gene Ontology annotations
Aspect: molecular function
Evidence codes: IEA electronic annotation

Genes annotated directly (3):
- MSRB1 (methionine sulfoxide reductase B1): enables, IEA
- MSRB2 (methionine sulfoxide reductase B2): enables, IEA
- MSRB3 (methionine sulfoxide reductase B3): enables, IEA

GO term: L-methionine (R)-S-oxide reductase activity
Catalysis of the reaction: [thioredoxin]-disulfide + L-methionine + H2O = L-methionine (R)-S-oxide + [thioredoxin]-dithiol.
Identifier: GO:0033745
Parent terms: is a oxidoreductase activity, acting on a sulfur group of donors, disulfide as acceptor
